Organism: Homo sapiens
Source: miEAA, GO Annotations indirect mature

microRNAs (478):
hsa-let-7b-5p, hsa-let-7d-5p, hsa-let-7e-5p, hsa-miR-1-3p, hsa-miR-1-5p, hsa-miR-103a-3p, hsa-miR-106a-5p, hsa-miR-106b-5p, hsa-miR-107, hsa-miR-10a-5p, hsa-miR-1178-5p, hsa-miR-1193, hsa-miR-122-5p, hsa-miR-122b-3p, hsa-miR-1249-5p, hsa-miR-1250-3p, hsa-miR-1251-5p, hsa-miR-1252-5p, hsa-miR-1253, hsa-miR-1256, hsa-miR-126-5p, hsa-miR-1260a, hsa-miR-1260b, hsa-miR-1262, hsa-miR-1267,
hsa-miR-1277-5p, hsa-miR-1279, hsa-miR-128-3p, hsa-miR-1287-3p, hsa-miR-129-1-3p, hsa-miR-129-2-3p, hsa-miR-129-5p, hsa-miR-1292-5p, hsa-miR-1295b-3p, hsa-miR-1298-5p, hsa-miR-1305, hsa-miR-130a-3p, hsa-miR-130b-3p, hsa-miR-132-3p, hsa-miR-132-5p, hsa-miR-133a-3p, hsa-miR-135a-5p, hsa-miR-136-5p, hsa-miR-138-5p, hsa-miR-139-3p, hsa-miR-140-5p, hsa-miR-142-3p, hsa-miR-143-5p, hsa-miR-144-3p, hsa-miR-145-5p,
hsa-miR-1468-3p, hsa-miR-146a-3p, hsa-miR-1470, hsa-miR-148a-3p, hsa-miR-148b-3p, hsa-miR-149-3p, hsa-miR-149-5p, hsa-miR-151a-5p, hsa-miR-151b, hsa-miR-155-3p, hsa-miR-15a-5p, hsa-miR-15b-3p, hsa-miR-15b-5p, hsa-miR-16-1-3p, hsa-miR-16-5p, hsa-miR-17-5p, hsa-miR-184, hsa-miR-185-3p, hsa-miR-185-5p, hsa-miR-186-5p, hsa-miR-188-3p, hsa-miR-190a-3p, hsa-miR-191-5p, hsa-miR-193a-3p, hsa-miR-193b-3p,
hsa-miR-195-5p, hsa-miR-198, hsa-miR-199a-5p, hsa-miR-19a-3p, hsa-miR-19b-3p, hsa-miR-200b-3p, hsa-miR-200c-3p, hsa-miR-203a-5p, hsa-miR-203b-5p, hsa-miR-204-5p, hsa-miR-205-5p, hsa-miR-208a-5p, hsa-miR-208b-5p, hsa-miR-20a-5p, hsa-miR-20b-5p, hsa-miR-21-3p, hsa-miR-21-5p, hsa-miR-211-5p, hsa-miR-2115-5p, hsa-miR-212-3p, hsa-miR-217-5p, hsa-miR-218-5p, hsa-miR-2392, hsa-miR-23a-3p, hsa-miR-25-3p,
hsa-miR-25-5p, hsa-miR-2681-3p, hsa-miR-2681-5p, hsa-miR-26a-1-3p, hsa-miR-299-5p, hsa-miR-301a-3p, hsa-miR-301a-5p, hsa-miR-301b-3p, hsa-miR-301b-5p, hsa-miR-3064-3p, hsa-miR-3065-5p, hsa-miR-30a-5p, hsa-miR-30b-5p, hsa-miR-30c-5p, hsa-miR-30d-5p, hsa-miR-30e-5p, hsa-miR-31-5p, hsa-miR-3117-3p, hsa-miR-3121-3p, hsa-miR-3127-3p, hsa-miR-3134, hsa-miR-3135b, hsa-miR-3150b-3p, hsa-miR-3152-3p, hsa-miR-3154,
hsa-miR-3156-3p, hsa-miR-3158-5p, hsa-miR-3163, hsa-miR-3169, hsa-miR-3179, hsa-miR-3180-5p, hsa-miR-3187-3p, hsa-miR-3190-5p, hsa-miR-3191-3p, hsa-miR-32-3p, hsa-miR-32-5p, hsa-miR-3202, hsa-miR-324-5p, hsa-miR-329-3p, hsa-miR-330-3p, hsa-miR-330-5p, hsa-miR-335-5p, hsa-miR-338-3p, hsa-miR-33a-5p, hsa-miR-33b-5p, hsa-miR-340-5p, hsa-miR-34a-5p, hsa-miR-3529-3p, hsa-miR-3606-3p, hsa-miR-3613-3p,
hsa-miR-3614-5p, hsa-miR-3616-5p, hsa-miR-3618, hsa-miR-362-3p, hsa-miR-3622b-5p, hsa-miR-363-3p, hsa-miR-3652, hsa-miR-3658, hsa-miR-3660, hsa-miR-3662, hsa-miR-3666, hsa-miR-367-3p, hsa-miR-3680-3p, hsa-miR-3685, hsa-miR-3689d, hsa-miR-369-3p, hsa-miR-371b-5p, hsa-miR-373-5p, hsa-miR-374a-5p, hsa-miR-374b-5p, hsa-miR-375-3p, hsa-miR-378a-3p, hsa-miR-382-3p, hsa-miR-384, hsa-miR-3909,
hsa-miR-3913-3p, hsa-miR-3919, hsa-miR-3921, hsa-miR-3924, hsa-miR-3938, hsa-miR-3941, hsa-miR-3977, hsa-miR-409-3p, hsa-miR-410-3p, hsa-miR-421, hsa-miR-424-5p, hsa-miR-4256, hsa-miR-4263, hsa-miR-4269, hsa-miR-4276, hsa-miR-4278, hsa-miR-4279, hsa-miR-4287, hsa-miR-429, hsa-miR-4295, hsa-miR-4299, hsa-miR-4302, hsa-miR-4307, hsa-miR-4315, hsa-miR-432-3p,
hsa-miR-4418, hsa-miR-4424, hsa-miR-4428, hsa-miR-4430, hsa-miR-4434, hsa-miR-4435, hsa-miR-4438, hsa-miR-4460, hsa-miR-4466, hsa-miR-4469, hsa-miR-4470, hsa-miR-4475, hsa-miR-4477a, hsa-miR-448, hsa-miR-449b-3p, hsa-miR-4501, hsa-miR-4504, hsa-miR-4509, hsa-miR-450b-5p, hsa-miR-4510, hsa-miR-4516, hsa-miR-4524b-3p, hsa-miR-4526, hsa-miR-4531, hsa-miR-4533,
hsa-miR-454-3p, hsa-miR-4653-5p, hsa-miR-4656, hsa-miR-4659a-5p, hsa-miR-4659b-5p, hsa-miR-4667-3p, hsa-miR-4685-3p, hsa-miR-4685-5p, hsa-miR-4687-5p, hsa-miR-4688, hsa-miR-4689, hsa-miR-4694-3p, hsa-miR-4694-5p, hsa-miR-4698, hsa-miR-4701-3p, hsa-miR-4701-5p, hsa-miR-4710, hsa-miR-4716-3p, hsa-miR-4716-5p, hsa-miR-4717-5p, hsa-miR-4719, hsa-miR-4720-5p, hsa-miR-4722-3p, hsa-miR-4723-5p, hsa-miR-4728-5p,
hsa-miR-4729, hsa-miR-4744, hsa-miR-4750-3p, hsa-miR-4753-5p, hsa-miR-4755-5p, hsa-miR-4759, hsa-miR-4762-3p, hsa-miR-4764-3p, hsa-miR-4776-3p, hsa-miR-4780, hsa-miR-4784, hsa-miR-4786-3p, hsa-miR-4789-3p, hsa-miR-4789-5p, hsa-miR-4790-3p, hsa-miR-4790-5p, hsa-miR-4793-3p, hsa-miR-4793-5p, hsa-miR-4795-5p, hsa-miR-4799-3p, hsa-miR-4799-5p, hsa-miR-4802-3p, hsa-miR-4804-5p, hsa-miR-484, hsa-miR-485-3p,
hsa-miR-489-3p, hsa-miR-497-5p, hsa-miR-5006-3p, hsa-miR-500b-3p, hsa-miR-5011-5p, hsa-miR-504-3p, hsa-miR-505-3p, hsa-miR-505-5p, hsa-miR-507, hsa-miR-508-5p, hsa-miR-5089-5p, hsa-miR-509-3-5p, hsa-miR-509-5p, hsa-miR-513a-3p, hsa-miR-513c-3p, hsa-miR-515-5p, hsa-miR-516a-3p, hsa-miR-516b-3p, hsa-miR-5187-3p, hsa-miR-5189-5p, hsa-miR-518a-5p, hsa-miR-5190, hsa-miR-5193, hsa-miR-519a-3p, hsa-miR-519b-3p,
hsa-miR-519c-3p, hsa-miR-519d-3p, hsa-miR-519e-5p, hsa-miR-520a-5p, hsa-miR-525-5p, hsa-miR-526b-3p, hsa-miR-527, hsa-miR-539-3p, hsa-miR-539-5p, hsa-miR-542-3p, hsa-miR-548a-3p, hsa-miR-548ac, hsa-miR-548ae-3p, hsa-miR-548ah-3p, hsa-miR-548aj-3p, hsa-miR-548aj-5p, hsa-miR-548am-3p, hsa-miR-548aq-3p, hsa-miR-548ar-3p, hsa-miR-548aw, hsa-miR-548az-3p, hsa-miR-548az-5p, hsa-miR-548bb-3p, hsa-miR-548c-3p, hsa-miR-548d-3p,
hsa-miR-548e-3p, hsa-miR-548e-5p, hsa-miR-548f-3p, hsa-miR-548f-5p, hsa-miR-548g-5p, hsa-miR-548h-3p, hsa-miR-548j-3p, hsa-miR-548s, hsa-miR-548t-5p, hsa-miR-548x-3p, hsa-miR-548x-5p, hsa-miR-548z, hsa-miR-555, hsa-miR-557, hsa-miR-5571-5p, hsa-miR-5580-3p, hsa-miR-5582-3p, hsa-miR-5588-5p, hsa-miR-5590-5p, hsa-miR-561-3p, hsa-miR-568, hsa-miR-5684, hsa-miR-5692b, hsa-miR-5692c, hsa-miR-5696,
hsa-miR-5698, hsa-miR-5703, hsa-miR-573, hsa-miR-576-3p, hsa-miR-576-5p, hsa-miR-578, hsa-miR-580-3p, hsa-miR-580-5p, hsa-miR-586, hsa-miR-588, hsa-miR-589-3p, hsa-miR-596, hsa-miR-602, hsa-miR-603, hsa-miR-607, hsa-miR-6072, hsa-miR-6079, hsa-miR-6082, hsa-miR-6085, hsa-miR-609, hsa-miR-6127, hsa-miR-6129, hsa-miR-6130, hsa-miR-6133, hsa-miR-6134,
hsa-miR-615-5p, hsa-miR-616-5p, hsa-miR-618, hsa-miR-623, hsa-miR-627-3p, hsa-miR-629-3p, hsa-miR-6499-3p, hsa-miR-6504-3p, hsa-miR-6507-5p, hsa-miR-651-5p, hsa-miR-6512-3p, hsa-miR-653-5p, hsa-miR-658, hsa-miR-661, hsa-miR-6715a-3p, hsa-miR-6715b-5p, hsa-miR-6718-5p, hsa-miR-6719-3p, hsa-miR-6720-5p, hsa-miR-6727-3p, hsa-miR-6730-3p, hsa-miR-6731-5p, hsa-miR-6733-3p, hsa-miR-6736-5p, hsa-miR-6740-5p,
hsa-miR-6742-3p, hsa-miR-6743-5p, hsa-miR-6749-3p, hsa-miR-675-5p, hsa-miR-6750-3p, hsa-miR-6756-3p, hsa-miR-6758-3p, hsa-miR-6760-5p, hsa-miR-6768-3p, hsa-miR-6770-5p, hsa-miR-6776-5p, hsa-miR-6779-3p, hsa-miR-6780b-3p, hsa-miR-6785-5p, hsa-miR-6789-5p, hsa-miR-6793-3p, hsa-miR-6794-5p, hsa-miR-6795-5p, hsa-miR-6797-5p, hsa-miR-6798-5p, hsa-miR-6804-3p, hsa-miR-6807-3p, hsa-miR-6813-5p, hsa-miR-6824-5p, hsa-miR-6825-5p,
hsa-miR-6832-3p, hsa-miR-6837-5p, hsa-miR-6838-5p, hsa-miR-6849-3p, hsa-miR-6851-5p, hsa-miR-6852-3p, hsa-miR-6853-5p, hsa-miR-6858-5p, hsa-miR-6864-5p, hsa-miR-6870-5p, hsa-miR-6882-5p, hsa-miR-6883-5p, hsa-miR-6884-3p, hsa-miR-6885-3p, hsa-miR-6886-3p, hsa-miR-6887-5p, hsa-miR-6890-5p, hsa-miR-6891-3p, hsa-miR-7-5p, hsa-miR-708-5p, hsa-miR-7106-5p, hsa-miR-7111-5p, hsa-miR-7113-5p, hsa-miR-7151-3p, hsa-miR-7151-5p,
hsa-miR-7159-5p, hsa-miR-7162-5p, hsa-miR-7515, hsa-miR-765, hsa-miR-766-3p, hsa-miR-7703, hsa-miR-7704, hsa-miR-7845-5p, hsa-miR-7855-5p, hsa-miR-8063, hsa-miR-8080, hsa-miR-8083, hsa-miR-8084, hsa-miR-8085, hsa-miR-8485, hsa-miR-873-5p, hsa-miR-877-3p, hsa-miR-885-5p, hsa-miR-891b, hsa-miR-892b, hsa-miR-92a-3p, hsa-miR-92b-3p, hsa-miR-92b-5p, hsa-miR-93-3p, hsa-miR-93-5p,
hsa-miR-95-5p, hsa-miR-98-5p, hsa-miR-99a-5p

microRNA set: positive regulation of insulin secretion (GO:0032024)
